Organism: Homo sapiens
Source: DSigDB
Evidence: approved drug, PubChem bioassay activity

Targets (51):
- ADRA1D (adrenoceptor alpha 1D): IC50 0.034 uM
- ADRA2A (adrenoceptor alpha 2A): IC50 0.169 uM
- ADRA2B (adrenoceptor alpha 2B): IC50 0.01 uM
- ADRA2C (adrenoceptor alpha 2C): IC50 0.082 uM
- APAF1 (apoptotic peptidase activating factor 1)
- ATXN2 (ataxin 2): Potency 19.9526 uM; Potency 31.6228 uM
- BAZ2B (bromodomain adjacent to zinc finger domain 2B): Potency 19.9526 uM
- CBX1 (chromobox 1): Potency 31.6228 uM
- CHRM1 (cholinergic receptor muscarinic 1): IC50 1.013 uM
- CHRM2 (cholinergic receptor muscarinic 2): IC50 3.112 uM
- CHRM3 (cholinergic receptor muscarinic 3): IC50 1.514 uM
- CHRM4 (cholinergic receptor muscarinic 4): IC50 1.363 uM
- CHRM5 (cholinergic receptor muscarinic 5): IC50 0.22 uM
- CYP1A2 (cytochrome P450 family 1 subfamily A member 2): IC50 2.0 uM
- CYP2C19 (cytochrome P450 family 2 subfamily C member 19): Potency 1.9953 uM
- CYP2C9 (cytochrome P450 family 2 subfamily C member 9)
- CYP2D6 (cytochrome P450 family 2 subfamily D member 6 (gene/pseudogene)): IC50 0.3 uM; Potency 0.3981 uM; Potency 0.7943 uM
- CYP3A4 (cytochrome P450 family 3 subfamily A member 4)
- DRD1 (dopamine receptor D1): IC50 0.155 uM
- DRD2 (dopamine receptor D2): IC50 0.011 uM
- DRD3 (dopamine receptor D3): IC50 0.013 uM
- DRD4 (dopamine receptor D4): IC50 2.311 uM
- FYN (FYN proto-oncogene, Src family tyrosine kinase): IC50 5.684 uM
- GMNN (geminin DNA replication inhibitor): Potency 11.5821 uM
- HRH1 (histamine receptor H1): IC50 0.024 uM
- HTR2A (5-hydroxytryptamine receptor 2A): IC50 0.00706 uM
- HTR2B (5-hydroxytryptamine receptor 2B): IC50 0.102 uM
- HTR2C (5-hydroxytryptamine receptor 2C): IC50 0.078 uM
- HTR6 (5-hydroxytryptamine receptor 6): IC50 0.267 uM
- IDH1 (isocitrate dehydrogenase (NADP(+)) 1): Potency 14.581 uM
- KCNH2 (potassium voltage-gated channel subfamily H member 2): IC50 1.8481 uM
- KCNJ1 (potassium inwardly rectifying channel subfamily J member 1)
- MAP4K2 (mitogen-activated protein kinase kinase kinase kinase 2)
- MCL1 (MCL1 apoptosis regulator, BCL2 family member): IC50 3.77328 uM
- MDM2 (MDM2 proto-oncogene)
- MDM4 (MDM4 regulator of p53)
- MPHOSPH8 (M-phase phosphoprotein 8): Potency 15.003 uM
- NCF1 (neutrophil cytosolic factor 1)
- OXTR (oxytocin receptor)
- PLA2G7 (phospholipase A2 group VII)
- PREPL (prolyl endopeptidase like)
- RAPGEF4 (Rap guanine nucleotide exchange factor 4): Potency 12.5893 uM
- SIGMAR1 (sigma receptor chaperone 1): IC50 0.054 uM
- SLC22A1 (solute carrier family 22 member 1): IC50 49.6 uM
- SLC6A2 (solute carrier family 6 member 2): IC50 0.4 uM
- SLC6A3 (solute carrier family 6 member 3): IC50 1.735 uM
- SLC6A4 (solute carrier family 6 member 4): IC50 1.169 uM
- STK33 (serine/threonine kinase 33)
- TDP1 (tyrosyl-DNA phosphodiesterase 1): Potency 4.6109 uM; Potency 20.5962 uM
- TP53 (tumor protein p53): Potency 15.8489 uM
- UBE2N (ubiquitin conjugating enzyme E2 N)

Compound: prochlorperazine
